# dense core granule biogenesis

Organism: Mus musculus
Source: Gene Ontology annotations
Aspect: biological process
Evidence codes: IEA electronic annotation; ISO sequence orthology; ISS sequence or structural similarity

A cellular process that results in the biosynthesis of constituent macromolecules, assembly, and arrangement of constituent parts of a dense core granule. Includes biosynthesis of constituent macromolecules, and those macromolecular modifications that are involved in synthesis or assembly of the dense core granule.

Genes annotated directly (2):
- Serpine2 (serine (or cysteine) peptidase inhibitor, clade E, member 2): involved in, ISO
- Hid1 (HID1 domain containing): involved in, ISS; ISO; IEA

Identifier: GO:0061110
Parent terms: is a cellular component biogenesis
